Organism: Danio rerio
Source: Gene Ontology annotations
Aspect: biological process
Evidence codes: IBA biological aspect of ancestor; IEA electronic annotation; IGI genetic interaction; IMP mutant phenotype

Genes annotated directly (7):
- chrna1 (cholinergic receptor nicotinic alpha 1 subunit): acts upstream of or within, IMP PMID:22884393
- ccdc57 (coiled-coil domain containing 57): acts upstream of or within, IMP PMID:36862758
- ankrd11 (ankyrin repeat domain 11): involved in, IEA
- gdf5 (growth differentiation factor 5): acts upstream of or within, IMP PMID:34242444
- fgf8a (fibroblast growth factor 8a): acts upstream of or within, IMP PMID:17448458
- urp1 (urotensin-related peptide 1): acts upstream of or within, IGI with urp2 PMID:36453722; IMP PMID:36453722
- uts2r3 (urotensin-2 receptor 3): acts upstream of or within, IMP PMID:36862758

Genes annotated directly: involved in, IBA (4):
col11a1a col5a3b col9a1b rflnb

Further genes annotated to more specific terms (171):
sec23a disp1 rbm24b scfd1 ltbp1 polr1d hoxa9b kdm6a wnt4 shha hoxc11a msx1b hoxc3a irf6 macc1 leo1 dlx5a gata3 tfap2a mef2ca kmt2d sema3d hmgcs1 nipblb fgf3
kat2a inka1a fn1a vdrb smoc2 hoxa11b ece1 mia2 rap1b rbck1 esr1 nipbla grhl3 rpl13 dlx2a pdgfrb bcl9 gnas pard3ab pdgfra cnbpa nog3 phospho1 nkx2-5 meis2a
itga8 cyp26b1 rad21a plcb3 kat6a hmgcrb pls3 s1pr2 bicra hacl2 hoxa3a edaradd nr1h3 mmachc ednrab meis1b rnf2 polr1a sec23b runx3 smchd1 pygo2 hoxd3a tsku hoxc9a
crispld2 pkn2a dlx1a lrp5 mia3 pard3aa hoxd9a gper1 hcfc1b mab21l2 wnt5b rap1ab hoxd11a chd5 caspa phf8 efemp1 hoxa9a alcama bmp7b wars1 foxd3 wnt16 gja1b hoxa4a
hoxb3a sphk2 atp2b1a specc1lb tspeara tspearb sp7 adarb1a kat2b ocrl ponzr1 gria2a gnptab spns2 egr1 sec24d hoxd4a piezo1 kras tshz2 dlx2b hoxb9a pitx2 notch2 kdm2bb
esr2b chd7 foxe1 prdm5 gfpt1 dcaf7 tbx1 fam20b eif3ea tln1 alx3 wls nkx3-2 fsta pkdccb shhb alx1 rbm24a plxna3 hoxc4a fras1 sharpin dlx3b htt kif5ba
dlx4b erbb3b kif5bb edar med14 nbas cdh2 fam50a hand2 sh3pxd2b ep300b hoxa11a smo med12 hdac4 ndnf jag1b shrprbck1r ostn pak1 hoxb4a

GO term: skeletal system morphogenesis
The process in which the anatomical structures of the skeleton are generated and organized.
Identifier: GO:0048705
Synonyms: skeletal morphogenesis
Parent terms: is a animal organ morphogenesis; part of skeletal system development
Child terms with annotated genes: cartilage condensation (3); embryonic skeletal system morphogenesis (146); bone morphogenesis (33)
